Organism: Homo sapiens
Source: Harmonizome dataset GO Biological Process Annotations 2015
Set type: biological process

Genes (13):
ARIH2, CD34, CTC1, MECOM, NKAP, PRG4, RUNX1, SART3, SFRP2, WNT1, WNT10B, WNT2B, WNT5A

Set: hematopoietic stem cell proliferation
The expansion of a hematopoietic stem cell population by cell division. A hematopoietic stem cell is a stem cell from which all cells of the lymphoid and myeloid lineages develop. (Gene Ontology, GO_0071425)
Link: http://amigo.geneontology.org/amigo/term/GO:0071425
